Organism: Schizosaccharomyces pombe
Source: Gene Ontology annotations
Aspect: biological process
Evidence codes: IBA biological aspect of ancestor

Genes annotated directly (1):
- sty1 (mitogen-activated protein kinase Sty1): involved in, IBA

GO term: osmosensory signaling pathway
The series of molecular signals initiated in response to osmotic change.
Identifier: GO:0007231
Synonyms: osmolarity sensing; osmolarity sensing signaling pathway; osmolarity sensing signalling pathway; osmosensory signal transduction; osmosensory signalling pathway; signal transduction during osmotic stress
Parent terms: is a intracellular signal transduction; is a cellular response to osmotic stress
